# GLI4 (GLI family zinc finger 4)

Organism: Homo sapiens
Source: DoRothEA, low-confidence levels D and E
Confidence scale: A (highest, curated) to E (lowest, predicted from motifs or co-expression)

Confidence E, positive mode of regulation (1026):
SPPL2B, QTGAL, ORAI3, HINT2, UPF3A, CFAP92, ARHGEF40, FHOD1, VAC14, SPHK2, PITPNB, R3HCC1, OPLAH, RILP, WDR59, CDC50A, ASCC2, UCKL1, SET, TONSL, CCDC61, PDZD8, DMAC1, LCAT, VPS4A,
ZBTB48, IDH3A, LGALS4, ALDH16A1, FAHD2A, RNPEPL1, ABCA2, EMC10, TSPAN32, PCED1B, IFT27, IFT122, IPO7, ZNF18, PEX14, IQCN, LPIN3, PRMT7, TMUB2, MLST8, TK2, PWWP2B, GAS2L1, SLC38A10, FBXO44,
FAH, MADCAM1, ACTMAP, TMEM42, BRICD5, ATP5F1D, LEAP2, FAAP20, CHMP4A, TYSND1, ZNF414, PFN4, PLCH2, ERCC5, AMDHD2, PIGZ, C14orf93, TRMT2A, LTB4R, HEXD, COMMD4, STK25, ZNF205, IL17RC, NPIPB5,
NT5C, MTG1, NUDT18, CRYGS, IFFO1, DTYMK, HCN3, USP38, ZNF692, AAAS, CLBA1, MYO19, CLN6, AKR7A3, ACAD10, ITPA, WFIKKN1, ARMC5, NPDC1, SH3GLB1, CYB561A3, GRK2, RNF215, CCDC191, NOXA1,
CAPN3, PSMC1, FAM86B1, GTF3C5, CYB561D2, TARBP1, MCRIP2, EPRS1, CLCN2, STX10, ARFRP1, SNAPC4, YJU2B, CLIC4, HYI, HSPA13, FGFBP3, RNF207, TMEM223, TMEM107, LEMD2, MORF4L1, RHBDD3, PPP6R2, C1QTNF6,
HSF4, KRTCAP2, NELFB, TMEM143, PRNP, FAM193B, TRMU, C16orf86, ZFYVE19, SLC2A11, FAM186A, ARRDC1, LYSMD4, CASTOR1, MKS1, FBXO24, TM9SF3, ZNF334, WDR97, KPNA4, ZNF789, CEBPZ, NCKAP1, TMEM129, EME2,
KATNB1, NPIPB4, KLHL22, TBC1D17, TSNARE1, CCDC74B, TTC21A, NUDT22, SLC26A1, LMNTD2, CANX, MAPK1IP1L, DALRD3, PCBP4, NT5M, DIS3L2, SLC25A45, ANKRD13D, SPATA20, TNFRSF25, CDK5RAP3, SNRNP25, DGAT1, PRR14, DGKZ,
NECAB3, PAN2, LRSAM1, STRADA, MRPL23, MPND, PSME3IP1, COG7, KDM2B, AKT2, NADSYN1, CDPF1, CRACR2B, USP32, RAB40C, TRAPPC6A, RNF166, ABCB8, CUL9, TRIM65, DGKQ, ZDHHC8, SDAD1, PGLS, SLC27A1,
ZGLP1, ACADVL, HOOK2, LMF1, TMEM234, RABL6, PCYOX1L, CPTP, C2orf81, PIGO, CCER2, E4F1, LIN7B, GPT, PACS2, PRKAR1A, NAA10, SCRN2, GAK, MOK, METTL17, FANCG, HMG20B, MBD3, STAU1,
PLA2G6, PIN1, OSBPL7, ABHD1, CD59, CSDE1, SLC25A35, PIDD1, UBQLN1, CNTROB, INF2, ABHD14A, LUC7L, CCM2, SNRNP70, FAAP100, SH2B1, RBCK1, HNRNPF, TOP1, RFNG, CES4A, GNPTG, SYNGR1, ETFB,
DHDDS, EFS, PDK3, B4GALT7, C8orf82, SSPOP, CFAP410, GALT, CORO1B, REX1BD, PNPLA8, PAXX, ETF1, PPOX, TSPAN4, UBA7, CAPN10, LRRC27, CHMP2B, VAPA, FRS3, ZNF276, SIGIRR, PPP2CA, FAM3A,
METAP2, ZNF862, GIPC1, ACAD9, TECPR1, TELO2, RASL10A, ANXA2R, GPS2, BLTP3B, CC2D1A, TMEM59, MSH5, CACTIN, GALK1, KAT2A, CRK, SRPK3, WAPL, EIF4G2, IFI27L1, RER1, AARS2, C1orf159, TBC1D9B,
ZNF700, DIPK1B, BGLAP, ANKMY1, TRIM41, C8G, MTPN, KRABD3, SLX4, MMS19, GATD1, PAIP2, EIF2S1, DNAJB9, KLHL17, BCL7C, MYL5, VPS9D1, GRIN3B, DNPH1, PPP2CB, STAT3, TAX1BP1, NEK8, MRFAP1,
REEP3, POP5, TMCO4, PRR5, EPN3, ADAT2, PGAP3, JMJD4, NEIL1, SIRT3, AMT, TEKTIP1, FAM53B, ARFGAP2, POLL, CCNL2, CXXC1, RHBDL1, BPHL, ANKK1, STK11IP, ZFTRAF1, PPFIA3, TACO1, OBSL1,
TMEM256, AGER, LAMP2, CHCHD5, FCSK, KCMF1, PPIL2, SETD4, TMEM134, SLC29A2, NAGPA, DNAJC21, UNK, PHF20, ZGPAT, B3GAT3, STK11, SGSM3, COMMD3, FAM76A, C8orf88, HECTD3, DEF6, SKIDA1, PRR22,
NTHL1, TAPBPL, DCAKD, DBNL, DMAP1, ARHGAP27, CDC37, HAGHL, WRAP73, PLEKHG4, FBXL6, BLOC1S1, MMAB, TBCD, UNC119, SLU7, TKFC, ACTR2, OCEL1, SHARPIN, ACAP1, PSMG3, CLDND2, RBFA, TMEM175,
SAPCD1, ARHGEF1, TBC1D13, MEN1, WBP11, WDR13, DDX21, NPIPA3, HSPA9, HDAC10, PNKP, PAQR6, VILL, IZUMO4, LSM4, MTHFSD, SPSB3, TMEM80, ASPSCR1, DDB2, GATB, LRRC45, USF2, TAF10, ASL,
PYCR3, APP, STKLD1, NPEPL1, METTL26, MXD4, NAA60, RAB40B, MRPL41, UVSSA, COX19, TOR2A, C2orf92, TEX264, MACROD1, FBXW5, RECQL4, SHOC2, TEX22, STOML1, XRCC3, SLC27A3, ROGDI, RAB21, FAM234A,
ZNF44, AP5S1, ELMO3, CHKB, MSS51, MAN2C1, BORCS8, TCEA2, PHF7, LPXN, CLN3, SUGP1, RPP21, YWHAG, SNORC, DNMT3B, CCDC106, RAB26, SLC33A2, INHA, MOSPD3, CCDC183, AIFM3, SLC49A3, MXD3,
C6orf163, KIFC2, METRN, TEDC2, NDUFB7, IKBKG, TAF6L, SHROOM1, COQ8B, NMRAL1, ZNF335, CENATAC, COL5A3, ABHD17A, TEPSIN, MYO15B, ECHDC2, PTOV1, SLC27A5, PPCDC, SEC63, NUDT6, NME3, ZNF497, NAA40,
PAM16, TRMT1, TRADD, ABCB9, ACSF3, PPP1R35, ATP2A3, ZNF444, HSP90AB1, PEX11G, BAIAP2L2, P4HTM, PABPN1, ACBD4, ELMOD3, CCDC17, PTDSS2, DUS1L, ATF6, ZNF517, TSR3, MRPS21, REEP4, PPP2R3B, MUTYH,
CCDC22, CSAD, TRERF1, TAF1C, ARCN1, TMEM191C, KLHL35, MVK, USP40, EXOC3L4, PPP1R12C, NME4, SLC66A1, TMEM94, NAGK, POU6F1, FOXRED1, SLC25A10, ZNF580, PLEKHJ1, ATF6B, PCBP1, YES1, CSNK1A1, C6orf136,
DDX11, PTPN11, DCTN3, ZFAND2B, ARL16, CDK10, STPG3, TCIRG1, ANKRD23, WDR83, PPM1M, PIF1, BBS5, TMEM219, MAP2K2, HAUS5, MATCAP1, SCX, SYCE1L, CYP4F12, IRF3, NFS1, NDOR1, MIGA2, THBS3,
HCG27, TRABD, CIMIP2A, DENND6B, SPATA33, DMPK, ALKBH7, DGCR6L, KLHDC4, IDUA, PHKA2, CARS2, MCRIP1, ZNF524, KMT5C, CORO7, BABAM1, SH3GLB2, PPP1R37, JOSD2, DNTTIP2, GLMP, TMEM201, CNPY2, ADCK5,
KCTD13, FYTTD1, INPP5E, AGAP3, ANAPC2, SHPK, MAP1LC3B, HACL2, FASTK, SLC12A9, RNF208, DEF8, RAB4B, TMED7, DDX18, ACCS, PYROXD2, ABHD11, COQ4, MARCHF2, XRN2, OXLD1, DNAJC4, MVB12A, AP1G2,
TM7SF2, GGA1, ARSA, CTBP1, ATAD3B, ERCC2, SMPD3, NBEAL2, TUBGCP2, INO80E, NUDT16L1, SUOX, NUDT8, NFYC, FBF1, BTBD2, CCDC159, SEL1L, PRAM1, SEC31B, PIGQ, FLYWCH1, ARHGAP33, MAN1B1, SLC37A4,
CHTF18, CCDC74A, HNRNPK, MOGS, ZNF446, TRPT1, ATP13A1, RFXANK, MESP1, ENOSF1, FBXL9P, THAP8, SLC75A1, SPG7, CYSRT1, MTX1, RPUSD1, HYAL1, NPRL2, TSNAXIP1, ABTB1, CEP164, ZFP41, CCDC47, ZNF775,
ENKD1, GSTZ1, AGK, DPP7, PMF1, URM1, BRAT1, TP53I13, NUDT14, TMCO6, MYL6B, G3BP2, DDTL, MUS81, REPIN1, PGAP2, PYCR2, CFAP97, ULK3, IL11RA, NR2F6, CATSPER2, THEM6, SLC71A1, NAT14,
NUP98, HMGN3, THYN1, ZNF707, ARFGAP3, NDUFA13, ZC3HC1, POMT1, NOL12, EHMT2, USP20, SCNN1D, GPAA1, TRAPPC14, DCST2, MST1, PFKL, VPREB3, ABHD14B, TYK2, BCS1L, CDC5L, PCSK4, RAB18, VMAC,
LBHD1, PPIL3, HDDC3, LZTR1, ZNF76, SSH3, SIRT2, NSUN5, MCMBP, WDR24, GLYCTK, SSNA1, IGSF8, MRPL28, RABEP2, ABCC10, MRPL55, RAD23B, ABCD1, FHIP2B, HSPA4, LRFN4, OSGEP, SARS2, RCE1,
YME1L1, AP4B1, PPP1R16A, ACAP3, MATK, HNRNPH2, STK32C, MTFR1L, TREX2, DCAF15, PRKRIP1, PPP1R3E, NDUFA7, DUSP28, UBXN11, RUSC1, C1orf35, TTC34, CLK2, STRAP, LRRC14, UBE2D3, RPS6KB2, P2RX6, FLYWCH2,
ANKS3, MS4A4E, MTA1, CLIP1, TBC1D10C, ZNF575, CROCC, LMF2, FAM229A, MAP3K12, TPCN2, PARP3, TTC31, DHRS12, SFXN5, UBAP1, TARBP2, FAHD2B, SLC39A13, ENDOV, IRF4, MEF2B, PPP2R5E, DHX58, TRAPPC12,
CRIP1, PICK1, PARP10, TSC2, DRC12, RAD9A, ANO8, FBXW11, TCTA, NOLC1, DNAH1, LRRC37A3, PDIA6, ACBD3, DPH7, PMM1, CCHCR1, ARPP19, AGBL2, CDV3, SLX4IP, FBXL8, INKA1, MCRS1, GHDC,
BRF1, FAM111A, ZNF839, MICOS13, STUB1, TP53I3, TRAPPC2L, TRIM66, CAPS, ADAMTS13, DHRS1, RNF11, NDUFS7, GUSB, DHRS11, ARL6IP4, GTPBP3, RAB7A, GFER, PCBD2, TNFRSF14, COQ10A, TIMM13, TCP1, ADCK1,
CHMP6, ZMIZ2, EXOC3, DYNC2I2, TMEM259, ST13, ASIC3, TNK2, PJVK, ATP8B3, TUBGCP6, LAMTOR4, TRPM4, BBLN, CCS, CIRBP, POLRMT, ENO3, ARFGAP1, ZNF837, C21orf58, AGAP4, TRIM45, MROH1, PRPS1,
PROCA1, ANTKMT, GSDMD, IVD, CLTC, NDUFA3, SWSAP1, XYLT2, EXD3, NDUFA11, MTDH, NAPRT, MTRF1, NRBP2, ARF5, HEMK1, ZBTB2, BACC1, MKNK1, MAP4K2, GPS1, LIME1, ARMH1, NOL3, RPUSD3,
OTUB1, SPRN, MROH7, COMTD1, SLC2A4RG, MICALL2, TACC3, SMUG1, KCNAB3, ARHGAP4, SFI1, TMED5, RNASE10, HSD17B8, MMGT1, TMEM86B, PANX1, CYP46A1, FDXR, UROS, CIAO3, NDUFA10, TSLIG3C, ARVCF, PSMD7,
HAT1, ACY1, PEX10, SULT1A3, QTRT1, GUK1, NR1H3, MECR, ERMARD, C15orf40, SETD3, MRPL53, NDUFA9, EIF3A, AGAP9, CEP131, VPS28, MGMT, AP5Z1, BOLA1, PDCD6, PGGHG, HDAC6, PHKG2, NUBP2,
APBB3, FUZ, CCDC24, ACAA1, OGG1, MEX3C, ALKBH6, POLM, MISP3, OXER1, D2HGDH, ZNF688, CAB39, PTPN18, ZFYVE28, TSC22D4, NPRL3, USP9X, TMEM138, BLCAP, LCN12, ZDHHC12, COPS7B, PHPT1, TMEM256-PLSCR3,
TSEN54, TMEM91, TEDC1, VPS52, MORN1, TWF2, EXOC3L1, TUT1, ZNHIT1, CDK5RAP1, TXNRD2, CCDC57, TAB1, SLC35H1, TMC8, SLC67A1, MRI1, CALML6, ZNF511, ANO9, HPS4, UNC93B1, ZNF251, MZF1, RABGGTA,
CRIPAK, CENPT, PCED1A, MZT2A, NAF1, TBC1D22A, ELP6, MIB2, SYNCRIP, ADISSP, GSTK1, METAP1D, TAFAZZIN, RHOT2, CPSF1, PHYKPL, RAB24, PTCD1, NDUFV1, MAEA, GPR137, RECQL5, SIRT6, KIF5B, DECR2,
ZNF296
